Organism: Rattus norvegicus
Source: Alliance of Genome Resources disease annotations
Evidence codes: IEA electronic annotation

Associated genes (1):
- Ripply2 (ripply transcriptional repressor 2): implicated via orthology, IEA based on RIPPLY2 (Hsa), Ripply2 (Mmu)

Disease: spondylocostal dysostosis 6
A spondylocostal dysostosis that has material basis in homozygous or compound heterozygous mutation in the RIPPLY2 gene on chromosome 6q14.2.
Identifier: DOID:0112360
Synonyms: RIPPLY2-related condition; SCDO6; spondylocostal dysostosis 6, autosomal recessive
Parent terms: is a Spondylocostal Dysostosis, Autosomal Recessive
